Organism: Xenopus tropicalis
Source: Gene Ontology annotations
Aspect: biological process
Evidence codes: IBA biological aspect of ancestor; IEA electronic annotation

Genes annotated directly (3):
- il4r (interleukin 4 receptor): involved in, IBA
- LOC105948365 (uncharacterized LOC105948365): involved in, IBA
- stat6 (signal transducer and activator of transcription 6): acts upstream of or within, IEA

GO term: interleukin-4-mediated signaling pathway
The series of molecular signals initiated by interleukin-4 binding to its receptor on the surface of a target cell, and ending with the regulation of a downstream cellular process, e.g. transcription.
Identifier: GO:0035771
Synonyms: IL-4-mediated signaling pathway; interleukin-4-mediated signalling pathway
Parent terms: is a cytokine-mediated signaling pathway; part of cellular response to interleukin-4
